PFOCR Pathway Figure Associations 2024
Organism: Homo sapiens
Source: Harmonizome
Sets of genes/proteins extracted from pathway figures in research publications using optical character recognition, updated for 2024

## PMC3047474__F1
Architecture of intestinal TD and TI IgA responses (Pathway Figure Optical Character Recognition, )
Genes: CD4, CD40, PIGR, TSLP

## PMC3146023__F3
Human spermatogonial stem cells: a possible origin for spermatocytic seminoma (Pathway Figure Optical Character Recognition, )
Genes: FOS, GDNF, MYCN, RET

## PMC2947178__F8
Model for the Coordinated Action of the Mating Types to Regulate Different Stages of Pathogenic Development of U (Pathway Figure Optical Character Recognition, )
Genes: CIB1, CLP1, PRF1

## PMC3148569__F6
Perturbed TGFB/Smad and mitogen-activated protein kinase signalling pathways in Dupuytren's fibroblasts (Pathway Figure Optical Character Recognition, )
Genes: BMP6, COL1A2, NODAL, SMAD2, SMAD3, SMAD4

## PMC2893543__F4
Schematic overview of costimulatory receptors and their ligands (Pathway Figure Optical Character Recognition, )
Genes: CD27, CD28, CD40, CD70, ICOS

## PMC2964935__F5
PAR Proteins: Fundamental Players in Animal Cell Polarization (Pathway Figure Optical Character Recognition, )
Genes: INSC, NUMB, PTEN, RHO, TIAM1

## PMC2840158__F6
Schematic showing cytoplasmic signaling pathway from ATM to TSC2 via LKB1 and AMPK to repress mTORC1 and induce autophagy (Pathway Figure Optical Character Recognition, )
Genes: ATM, MTOR, TSC2

## PMC3095361__F9
ROS, elicitor and hormone regulation of O3-induced CRKs (Pathway Figure Optical Character Recognition, )
Genes: DND1, NPR1, TF

## PMC3010754__F1
Effect of Host Genetic Variation on the Pharmacokinetics and Clinical Response of Non-nucleoside Reverse Transcriptase Inhibitors (Pathway Figure Optical Character Recognition, )
Genes: CYP1A2, CYP2A6, CYP2B6, CYP2C9

## PMC3128433__F3
Complement cascade, hemolyisis, and eculizumab (Pathway Figure Optical Character Recognition, )
Genes: C3, CD55, CD59

## PMC2900889__F8
Possible fates of disulfide reduced SOD1 in the G93A/CCS mouse (Pathway Figure Optical Character Recognition, )
Genes: CCS, CS, SOD1

## PMC2881367__F7
CircleMap display of the ErbB2 pathway (Pathway Figure Optical Character Recognition, )
Genes: AKT1, ERBB2, ERBB3, MTOR, NRG2

## PMC3109492__F2
Intestinal Effector T Cells in Health and Disease (Pathway Figure Optical Character Recognition, )
Genes: FOXP3, IL25, TSLP

## PMC3061884__F7
100 frequent associations obtained after p value cut off in BLCA with CDCOCA (Pathway Figure Optical Character Recognition, )
Genes: FNTA, OCLN, PAK2, PPP3CC, PSMD2, SMAD7

## PMC3068560__F4
Proteome of sickle cell disease: insights from exploratory proteomic profiling (Pathway Figure Optical Character Recognition, )
Genes: PLG, RAB8B, TCP1

## PMC2706143__F2
The Endoplasmic Reticulum and the Unfolded Protein Response (Pathway Figure Optical Character Recognition, )
Genes: ATF4, ATF6, EIF2A, XBP1

## PMC2720375__F7
Genome-Wide Screen of Genes Required for Caffeine Tolerance in Fission Yeast (Pathway Figure Optical Character Recognition, )
Genes: ATF1, CCR4, HBA2, RAD51, TF, TPP1

## PMC2896848__F2
Alternate and peripheral androgen synthesis pathways (Pathway Figure Optical Character Recognition, )
Genes: CYP11A1, CYP19A1, STAR, STS

## PMC11083511__F1
Subsets and functions of CD4+ T cells (Pathway Figure Optical Character Recognition, )
Genes: AHR, BCL6, CD4, FOXP3, GATA3, IRF4

## PMC2593508__F8
Fasudil inhibits the myogenic response in the fetal pulmonary circulation (Pathway Figure Optical Character Recognition, )
Genes: GC, RHO, RHOA

## PMC2682636__F4
The comorbidity of HIV-associated neurocognitive disorders and Alzheimer's disease: a foreseeable medical challenge in post-HAART era (Pathway Figure Optical Character Recognition, )
Genes: CCR5, CD36, CD4, IDE

## PMC2384123__F8
Possible model for CCL5-mediated mRNA translation in CD4+ T cells (Pathway Figure Optical Character Recognition, )
Genes: CCL5, CCND1, CCR5, EIF4B, EIF4E, MTOR

## PMC2874080__F2
Pathway of de novo synthesis of saturated and monounsaturated fatty acids and regulation of lipogenic genes by transcription factors (LXR, SREBP-1c and ChREBP) (Pathway Figure Optical Character Recognition, )
Genes: ELOVL6, FAS, G6PD, PGD, SCD

## PMC10572085__F5
HA-CD44 binding-activated signaling pathways (Pathway Figure Optical Character Recognition, )
Genes: BCL2, CD44, NANOG, SOX2

## PMC10918892__F5
Schematic diagram illustrating the role of miR-223-3p on NLRP3 inflammasome signaling pathway in LPS-induced HTR8/SVneo cells (Pathway Figure Optical Character Recognition, )
Genes: GSDMD, MYD88, NLRP3, TLR4

## PMC10341567__F6
Major pathways in which ABCA1 plays an important role for cholesterol transport in brains: (A) Reverse cholesterol transport pathway, (B) LXR/RXR pathway, and (C) SREBP2 pathway (Pathway Figure Optical Character Recognition, )
Genes: ABCA1, APOA1, CD36, LCAT, SCAP, SCARB1

## PMC2813229__F4
Pathway analysis result showing 18 differentially expressed proteins following 50% PH can be sorted into the c-myc pathway (Pathway Figure Optical Character Recognition, )
Genes: ACADM, NDUFS3, PML, PROX1

## PMC2861828__F1
Signaling pathway that connects store-operated Ca2+ entry with NFAT-dependent gene transcription in T cells (Pathway Figure Optical Character Recognition, )
Genes: CA1, ITK, LAT, MCU, ORAI1

## PMC3064890__F5
BRCA2/RAD51 pathway in the response to stalled forks (Pathway Figure Optical Character Recognition, )
Genes: ATM, ATR, ATRIP, BRCA2, EMSY, PCNA

## PMC2819802__F1
Activation of apoptotic and survival pathways by TNF (Pathway Figure Optical Character Recognition, )
Genes: BID, FADD, GADD45B, TNF, TRADD, TRAF2

